GO term: meiotic centromere clustering
Species: Drosophila melanogaster
Database: Gene Ontology annotations
Description: The process by which centromeres/kinetochores attach to and migrate along microtubules to become localized to clusters at the spindle pole body during a meiotic prometaphase I.
Identifier: GO:1990571
Synonyms: centromere clustering during meiosis; homologous chromosome movement towards spindle pole in meiosis I prometaphase
Parent terms: is a meiotic chromosome movement towards spindle pole; is a chromosome organization involved in meiotic cell cycle; is a centromere clustering
Aspect: biological process
Evidence codes: NAS non-traceable author statement

Genes annotated directly (4):
- Ndc80 (Ndc80): involved in, NAS PMID:17333235
- Kmn2 (kinetochore Mis12-Ndc80 network component 2): involved in, NAS PMID:17333235
- Nuf2 (Nuf2): involved in, NAS PMID:17333235
- Spc25 (Spc25): involved in, NAS PMID:17333235

Complexes and other annotated entities (1):
- NDC80 complex: involved in, NAS PMID:17333235
